free sialic acid storage disease, infantile form
Homo sapiens, GenCC gene-disease validity submissions

Identifier: MONDO:0010027

Genes (1):
- SLC17A5 (solute carrier family 17 member 5): strong (autosomal recessive, Genomics England PanelApp); strong (autosomal recessive, Labcorp Genetics (formerly Invitae)) PMID:10581036 PMID:10947946; supportive (autosomal recessive, Orphanet) PMID:20301643; strong (autosomal recessive, PanelApp Australia) PMID:10581036 PMID:10947946
